Relations of Homo sapiens TRMT61B in MSigDB transcription factor motif sets, through Pathway Commons

TRMT61B has its expression controlled by E4F1.